Transcription factor: Foxp3 (forkhead box P3)
Organism: Mus musculus
Source: TFLink, small- and large-scale evidence (part 2 of 3)

Targets, continued:
Polr2f, N4bp1, Prnd, Atpsckmt, Ikzf3, Braf, Git1, Setd1a, Jak3, Slc25a38, Dohh, Nfatc2, Letmd1, Slc1a5, Tma7, Zfand1, Timm8b, Pdcd11, Dock6, Ubac2, Rbpj, Ift140, Nop2, Cnot1, Spry1,
Eef1e1, Trp53inp1, Tnfrsf14, Abcf3, Snrpe, Imp4, Chrng, Ptpre, Med16, Ikbip, Usf2, Hpf1, Ube3a, Xrcc3, Yes1, Kmt5a, Mtrr, Naa20, Dhrs1, Ppm1a, Xrn2, Pmpca, Brwd3, Ubr4, Mybl2,
Serac1, Eif4a3, Il2, Aatf, Ly96, Dnali1, Bcas2, Limk1, Ssr1, Nop53, Cycs, Kin, Map4k3, Akna, Map4k4, Cebpg, Per3, Foxp2, Armc10, Mphosph9, Utp25, Batf3, Zfp119a, Ttll11, Stoml2,
Hspbp1, Ccdc112, Socs1, Vcpkmt, Tmem59, Fam163b, Ago1, Det1, H2ac23, Jtb, Crot, Anp32e, Trim3, Eeig2, Smg9, Cox17, Hoxb5, Slfn5, Nucb1, Ids, Zfp607b, Rcbtb1, Cryba4, Ncaph2, Msantd2,
Fignl1, Apobec3, Abhd11, Tsen2, Ranbp2, BC106179, Rgs6, Ctdspl2, Gpsm3, Tada3, Zc3h15, Fgfrl1, Cmtm7, Cfap46, Fam43a, Daglb, Bola3, Cd83, Traj42, Stom, Umps, Gnao1, Atp6v0e, Golm1, Gm29094,
Cox18, Map3k11, Slamf7, Enho, Usp12, Akap11, Ephb6, Ergic1, Caap1, Ttn, Apbb2, Mark2, Knl1, B9d2, Mt1, Tef, Rad51b, Zdhhc15, Tmem175, Gstk1, Depdc1b, H60b, Topbp1, Slc35e2, Mamdc4,
Paxbp1, B930094E09Rik, Gapdh, Phf11b, Mtnap1, Chd4, Safb2, Mospd1, Gm4841, Bag6, E030030I06Rik, Dennd1b, Pphln1, Eif3l, Sik1, Tmem208, Dbt, Abca17, Akain1, Styk1, Plekhf1, Trmt44, Gmeb1, Tmem131l, Fbxo33,
Cebpzos, Smdt1, Dnajb6, Tmem68, Gatc, Sphk2, Flywch1, Chst10, Vps50, Man1b1, Rasal3, Smyd4, Pds5a, Hs3st3b1, Zfp120, Rbm10, Lrch1, Zfp395, Gstz1, Atp6v1a, Chmp4b, Rras2, Crtc2, Cnot6, Clcn3,
Nhlrc2, Flot2, Yy2, Elp4, Tmsb10, Dcun1d2, Bicd2, Tbc1d2b, Lamtor3, Il12a, Naf1, Hmox2, Aff1, Retreg2, Rad9b, Dnajb1, Asb3, Tasor, Cd247, Pex12, Homer3, Mtnd6, Tsen15, Ptp4a2, Traf3ip2,
Tsnaxip1, Gap43, Ablim2, Deaf1, Crybg2, Casp2, Fbxo30, Trim30b, Mnd1, Stk36, Pde4a, Lrpprc, Poli, Cep152, Adamts10, Snx16, Cdca4, Rnf167, Zmat2, Mrpl44, Rps5, Rbbp4, Agpat5, Fbxo5, Bmpr1a,
Bub1b, Poln, Bri3, Cdca2, Zfp335, Wee1, Fam193a, Synj2, Snx27, Taf10, Tas1r1, Coq5, Malt1, Cd2, Ccnk, Chdh, Taf1a, Arhgap25, P2ry14, Tti1, Ptov1, Pigc, Fmo5, Septin10, Smc3,
Ndufa12, Serp1, Avpi1, Mettl17, G430095P16Rik, Dynlrb2, Tlcd1, Cep170, Txlna, Katnip, Rab12, Flywch2, Mcoln2, Tm9sf3, Arl5a, Arfgap3, Sik2, Ccdc163, Eif5a, Tspan32, Cryzl1, Tctn3, Dclre1a, Aco2, Derl1,
Rad52, Piga, Itpr1, Xpo1, Cyp4f13, Ptpn11, Chaf1b, Fam13b, Tle3, Dcun1d1, Cdc7, Zcchc10, Thoc7, Mycbp, Gpatch3, Jmjd1c, Zfp68, Wdr7, Pex6, Rps2, Srsf4, Exoc6, Rhebl1, Ttc39b, Spo11,
Nipsnap2, Ndufb8, U2af1l4, Ercc6l2, Haspin, Mus81, Atp11c, Vpreb1a, Cyb561d1, Trim12a, Ndufaf6, Lonp1, Ndufv2, Kat7, Wdr54, Qdpr, Zbtb35, Exoc7, Napg, Rtn2, Cox20, Fsd1l, Otulinl, Fance, Kif22,
Nufip1, Snx30, Ptms, Snrpd1, Spopl, Fam20b, Cic, Cast, Dnmt1, Ndufab1, Uhmk1, Lgmn, Safb, Tmem69, Hcfc1, Kdm3b, Mdm2, Papln, Il17ra, Mtif3, Spsb1, Cercam, Tor4a, G6pdx, Trim24,
Lsm5, Myo5b, Sptlc2, Usp24, Cetn4, Acsl1, Ipo7, Eif3g, Nipsnap1, Pdzd8, A830005F24Rik, Prpf6, Ccdc63, Chd1, Slc37a3, Kbtbd6, Fbxo27, Chst15, Mrfap1, Ndufb6, Polrmt, Agps, Cramp1, Opn1sw, Ncoa7,
Eif4e, Rheb, Elmod3, Klf4, Pfkm, Fcsk, Mdh1, Dnmt3b, Synpo, Katna1, Sir2l1, Fkbp15, BC025920, Copg1, Msh2, Ltb, Cbll1, Actg1, Srrt, Kmt2e, Clp1, Itgb3, Golga5, Ttc19, Mtnd5,
Mov10, Zfand3, Anapc5, Pitpna, Qtman, Ldb1, Ercc4, Gstm1, Fam219b, Pnpt1, Zbtb17, Slc35a3, Nckap5l, Rbm17, Tuba1a, Slc41a2, Rpl12, Aasdhppt, Coro1a, Ptges3l, Ncapd2, Nfs1, Jade2, Ankrd54, Susd3,
Ctu2, Zmynd11, Tmem201, Usp53, Atxn3, Msl3l2, Ces1h, Nptn, Mix23, Wasf1, H2-T24, Gm43738, Psd3, Ccdc47, Ctsa, Pmaip1, Tsn, Zwint, Prim2, Nol7, Cnot6l, Axin1, Rab11fip3, Rock2, Knop1,
Wsb2, Ago3, Cfap54, Ttc4, Mis18a, Riox2, Clptm1l, Dbnl, Cntrl, Tdp2, Snd1, Taf6, Cep57, Nemp1, Cdkn2b, Zfp36l2, Cybc1, Sec13, Gtf2f2, Maf1, Usp10, Arid5b, Sprtn, Timm13, Ice1,
Rbx1, Gng12, Casz1, Runx3, Pdrg1, Fbxo25, Anxa5, Cr2, H3c1, Fmnl3, Tcam1, S1pr1, Atg101, Zmat1, Ywhag, Nfat5, Orai2, Polr3b, Ms4a4b, Thumpd1, Rpl6, Tbc1d7, Slc35b3, Ugdh, Slc60a1,
Sri, Mlx, Dnajc19, Zdhhc9, Tmem243, Hes1, Cmpk2, Sidt2, Mctp1, Nudt9, Mrps7, Cln8, Hira, Fis1, B230217C12Rik, H2ac4, 4933406P04Rik, Ifi206, Ccdc57, Eif1b, Cyp4f16, Fktn, Blzf1, Pdlim5, Casp3,
Ubxn11, Tor1aip2, Alas1, Pex11b, Tpd52l2, Map2k4, Rita1, Map4k1, Tubg1, Zfp984, Ints13, Sars2, Cep57l1, Xylt2, Pcca, Dhx29, Rimkla, Tada1, Pmepa1, Ptger2, Carf, Enpp4, Ccdc92, Dvl3, Rad1,
Ap1s2, Acadm, Zbtb7a, Klhl21, Dgka, Card19, Uso1, Ska2, Arfgap1, Arhgap19, Ifi47, Bcl7c, Twf1, Rragc, Mvk, U2af2, Dusp19, Cops4, Odf2, Prkaa1, Itih1, Mon1b, Gphn, Ahsa1, Bcap29,
Suox, Dbi, Lrig1, Rpusd2, Mitf, Brix1, Lzts3, Alg3, Usp25, Acp5, Ap1b1, Gca, Slx4ip, Ddx42, Ube2m, Tfdp2, Clic5, Araf, Synj1, Dock4, Fh1, Spg11, Slc25a24, Phip, Slc26a11,
Uba6, 4930553M12Rik, Arhgap15, Akap9, Zfp628, Ablim1, Gxylt1, Sdhaf2, Iars1, Cnot4, Pkmyt1, Ubox5, Telo2, Stxbp3, Golm2, Prox1, Anp32a, Fnip1, Gm9936, Pde7a, Nutf2, Ppp6r1, Zc3hc1, Recql5, Kif5b,
Slc66a2, Jaml, Nadk2, Ndufb2, Anapc10, Mtfmt, Chchd4, Ptgr3, Hspa14, Ifnar1, Stx18, H2bc21, Mosmo, 2610021A01Rik, Scml4, Ube2e1, Tmem86a, Dop1b, Ndufs1, Dock10, Mrpl15, Lrr1, Heatr1, Ppcs, Qser1,
Park7, Plcxd2, Lpp, Epm2aip1, Sptlc1, Cog7, Tmem140, Smarcb1, Ankib1, 9930111J21Rik2, Agpat4, Ythdf3, Pot1b, Rmc1, Pold4, Arb2a, Eftud2, Sirt6, Kmt5b, Wdr90, Nol6, Dbil5, Ap5s1, Trappc1, Dsel,
Slc25a10, Aars2, R3hcc1l, Rell2, Mios, Gm20458, B4galnt1, Alyref, Fbxo46, Rab9, Uimc1, Crcp, Erp29, Fastk, Il4, Abcc10, Lrrc27, Cd274, Ccdc90b, Ybx1, Trappc9, Cited2, Vamp8, Ppm1h, Hmgcs1,
Pigk, Rtca, Pfdn4, Wdr38, Ilf2, Smim3, Eny2, Pacc1, Pfdn5, Ripor3, Bax, Elf4, Mrpl53, Ccdc12, Dnajc13, Tecpr2, Gpr84, Zfr2, Ppcdc, Amer1, Zbp1, Hsph1, Tshz1, Wfdc3, Rtp4,
Magohb, Mtdh, Ints5, Aacs, Satb2, Ldhb, Ccni, S100a10, Nrp1, Prkra, Rab25, Zfp708, Prkce, Zyg11b, Prg4, Kif1b, Smyd5, Aim2, Spast, Dpysl2, Skic8, Ccdc30, Papola, Zfp971, Gpsm1,
Ap2a1, Ube2d1, Btbd8, D16Ertd472e, Ufl1, Rsbn1l, Plk2, Stat5b, Fbxw17, Nfatc3, Zfp282, Trbv16, Psmc4, Letm1, Fbxo34, Amdhd2, Mxi1, Tmc8, Prmt2, Rnf170, Cyb561d2, Igf1r, Odad4, Mgat5b, Sbno2,
Lypla1, Cops7b, Fhad1, Tceanc, Gpr132, Fkrp, Gatd3a, Cep20, Tfe3, Mri1, Mospd3, Cops5, Slc25a32, Map1a, Cnot12, Nop10, Sirt1, Mrps33, Zfp28, Spag7, Pfdn1, Asf1a, Cog2, Kcng3, Lnpep,
Ak3, Sacm1l, Exd2, Dennd2d, Ribc1, Washc2, Tex2, Slc17a5, Mgat1, Fanci, Atp8b4, Samd9l, Ttyh1, Il6ra, Lin7b, Tmem218, Nphp3, Fbxo21, Ywhaz, Rnf128, Dcaf1, Dhrs3, Zfp91, Lmln, Acer2,
Fhl2, Lad1, Rassf1, 2010109A12Rik, Dus2, Ccnd3, Cxxc1, Rsrc1, Tdrd5, Rbm7, Zfp687, Nim1k, Xkr9, Tiparp, Tmem219, AI854703, Uqcc2, Zfp36, Atp13a1, Pard6g, Tbca, Sod1, Hsbp1, Pdcl3, Lrrc46,
Emc1, Arap1, Bloc1s1, Wdr93, Eif2b5, Bbs10, Ttl, Plekhg3, Zkscan5, Eif1, Trgv7, Gabpb2, Eva1b, Cyc1, Prkar1b, Frmd8, Zdhhc7, Mob3b, Slc16a13, Edem1, Zmym6, Usp31, Ap2s1, Crip2, Tsg101,
Cdh23, Atp2c1, Pik3c2a, Rnf43, Klf7, Mtfr1, P4ha1, 2610008E11Rik, Gemin8, Tsga10, Tbc1d19, Cd3e, Tinf2, Trim21, Psen1, Vim, Zfp653, Ccdc51, Atg5, Riok3, Unc119b, Rpn1, Ppp1r2, Gpatch2, Atl1,
Txndc11, Amigo2, Capn5, Krabd3, Exosc3, Cbfa2t2, Dock5, Nat8f4, Rpgr, Galc, Cdc25a, Arhgap1, Fastkd2, Gss, Ptrhd1, Cdc6, Pnpla6, Adnp2, Fkbpl, Cbl, Pip4k2a, Rbfa, Ahcyl2, Prorp, Mettl27,
Ndufb9, Gm11992, Thbs3, Rps4x, Nuggc, Engase, Xrcc6, Golgb1, Mpzl1, Hmces, Gfm1, Gm26965, Zfp473, Trib1, Tet2, Fbxo6, Abhd18, Spring1, Pxmp4, Gpr146, Bod1, Clic4, Capn3, Polr2l, Ero1b,
Brd4, Alox8, Nrep, Arhgef12, Coq9, Bhlhe40, Pus10, Sez6l2, Men1, Itm2c, Prpf8, Zswim6, Polr1h, Nrp2, Hdac1, Ighv1-47, Rasgrp1, Irak4, Tgfbrap1, Ccs, Fam234a, Slirp, Trpm8, Tyw5, Cpne3,
Meis2, Atp5pb, Kpna4, Cfap298, Slc25a27, Tpm1, Surf6, Bbs12, Alg2, Nudt5, Pstpip1, Supt4a, Zfp558, Setd5, Nono, Nop9, Vkorc1, Tmbim1, Chmp5, Uqcc3, Ufm1, Samm50, Eepd1, Sinhcaf, Vkorc1l1,
Pglyrp1, Rad23b, Evi5, Slc43a2, Cdc25b, Gtf2b, Pet117, Lrch4, Sap30bp, Polm, Nup93, Spry4, Lpcat1, Dnttip2, Oxct1, Ppan, Stoml1, Slamf6, Lipe, Sar1a, Nhej1, Pfas, Crnkl1, Snx6, Setd6,
Snai1, Ubxn7, Zfp62, Chd7, Iqgap2, Itk, Snx17, Tspyl4, Uqcc5, Stx1a, Ints11, Kif24, Cd200r1, Cd2bp2, Cep250, Ssc4d, Zfp677, Cdan1, Rab3gap2, Disp3, Trim17, Lrrc23, Tmem160, Atp2a2, Nudt7,
Hdc, C2cd2l, Tbc1d32, Nsd3, St3gal5, Fchsd2, Cyb5d2, Pou1f1, Pecr, Acad8, Prps1, Sp110, Urm1, Rpl8, Ptpa, Zmym4, Chtf18, Thra, Mapk1ip1, Marchf7, Tbx19, Pdxdc1, Pik3ip1, Med20, Zfp189,
Golph3l, Nabp1, Ttc39c, Med1, Eapp, Ccdc177, Chil5, Anp32b, H2bc3, Snx15, Snx14, Dusp28, Il16, Ddx41, Txndc9, Psmb6, Pigq, Usp20, Exosc1, Paxip1, Fbxo10, Spata6, Plpp6, Zbtb5, Lef1,
Med28, Hmga1, Dlg3, Nubp2, Eml4, Bambi, Kctd1, Zfp637, Rac1, Yipf4, Pkn3, Elp3, Pggt1b, Capn7, Utp3, Fam98b, Hspe1, Pnrc1, Smim14, Zfp275, Maea, Tom1, Abi1, Mtmr7, Lrrc56,
Nit1, Acsl3, Lpin2, Serf2, Rpl36, Stx2, Pwwp3a, H6pd, Trmo, Cbfb, Ift27, Gm27021, Fam185a, Mpg, Nr6a1, Chrne, Tle4, Emp1, Ggh, Mapk3, Casd1, Ist1, Ppt2, Nup54, Fuom,
Gprin3, Calhm1, Mitd1, Evi2b, Fbh1, Oat, Bop1, Zfp27, Crat, Gem, Zfp456, Cox7a2l, Psmb5, Cdc20, Uba1, Kpnb1, Hnrnpl, Itgb1, Cited4, Cox19, Asb13, Zc3h12d, Gm10722, Ptpn9, Pls1,
Trim23, Taf9, Ssr3, Glo1, Brpf3, Txlnb, Ufsp2, Hps3, Cdkn2a, Pds5b, Tab1, Csnk1g1, Itch, Tyro3, Mettl26, Kif15, Pcnx4, Mta2, Pgap1, Intu, Tha1, Smpd5, Rufy1, Cog4, Ifngr2,
Kif13b, Cox6c, Man2c1, Gria3, Psmd8, Zfp141, Fhip1b, Vapa, Ska1, Ccdc69, Psmg4, Cdipt, Pcif1, Scg5, Foxp3, Nr4a1, Zbtb20, Timm22, Eme2, Mxd4, Hepacam2, Dixdc1, Dym, Gprasp1, Zfp143,
Nsf, Med30, 4933408J17Rik, Hnrnpul1, Col27a1, Atg9a, Samhd1, Slc4a2, Uqcr11, Rpl34, Echdc1, 2700049A03Rik, Zbtb7b, Sdr42e1, Neil1, Lrrc8c, Mims2, Rabgef1, Tex22, Or2v2, Wdcp, Fastkd5, Ndufb5, Cul2, Strap,
Limk2, Cotl1, Nusap1, Micu2, Acsf2, Snrnp70, Zbtb6, Pals2, Tmem115, Rrm2b, Ubr1, Ccdc62, Icam5, Spata24, Chpt1, Usp47, Ndufa5, Pank3, Timm10, Vps8, Bpifb4, Dnase1l3, Lias, Pglyrp2, Larp1b,
Rars1, Dcaf10, 4930404H24Rik, Fbxo32, Ccdc157, Afap1, Hpgds, Rrp1b, Zfp560, Fastkd3, Aurka, Sgo2, Rps27a, Ndufaf7, Rad54l2, Macroh2a1, Abi2, Fam216a, Zbtb43, Apbb1ip, Clba1, Gm9958, Cadm4, Grhl1, Immp2l,
Slc44a1, Zfp146, Nudt21, Septin7, Zfp94, Sf3b1, Ppp1r8, Mmadhc, Ccdc73, Calu, Tmie, Slc35h1, Sfxn3, Gpbp1, Mex3a, Ppm1l, Plcb3, Fbf1, Ddx27, Prex1, Sfi1, Ostc, Cct7, Nsmaf, Mrpl17,
Jmy, Flna, Rpf2, Arpc3, Fndc11, Tent2, Ifi27, Kif20a, Cfap45, Aste1, Wwp1, Naa38, Irgq, Kif2a, Il34, Vps28, Lage3, Cept1, Mrps12, Ankrd34b, Tppp, Zdhhc12, Zfp719, Agk, Endov,
Sephs2, Ogfr, Lsm8, Zbtb38, Kif21b, Chmp1b2, Slc31a1, Gm28044, B3gnt2, Map9, Eri3, Plekhb2, Terf1, Sppl2a, Ptbp3, Wdfy1, Galnt6, Mib1, Morn1, Plod3, Psmd1, Camk2d, Tnrc6b, Rad51, Aldh9a1,
Sntb2, Tmem260, Heatr5b, Zscan26, Dzip3, Atxn1, Parpbp, Gas2, Cdc37l1, Phc3, E2f7, Alkbh6, Siva1, Tbccd1, 2810408A11Rik, Gm43191, Cers5, Aig1, Mrs2, Dpp4, Dynll2, E2f5, Zmym1, Coxfa4, Tmem70,
Slc11a2, Klc1, Tdp1, Rap1b, Vopp1, Npff, Colgalt2, Zfp821, Ganab, Iah1, Zfp788, Mettl6, Ccng2, Traj37, Tob1, Zbtb49, Sox4, Ssx2ip, Sdf2, Mlf2, Fam168a, Tfap4, Atl3, Zfp639, Mcm7,
Spdya, Ube2l3, Sord, Ccdc171, Znhit2, Hacl1, Garin1a, Hnrnpk, Eif1ad, Fchsd1, Ckap5, Inpp5e, Zkscan6, Ndufaf1, Dctn4, Ppil4, G3bp1, Zscan20, Cfap52, Zfp827, Nckap1l, Jrkl, Dlgap5, Pcmtd2, Zfp652,
Spata13, Epha1, Dennd10, Polr3a, Ift81, Psmd14, Mtmr4, Rpap2, Ascl4, Mrps16, Hipk3, Cbx8, Mrps26, Tmem106a, Naa16, Sox17, Ice2, Timm8a1, Chn1, Trappc12, Bcorl1, Lats1, Pcyt1a, Plekhj1, Septin11,
Arl1, Pdcd2l, Tex261, Ccl1, Rabggta, Phrf1, Sptbn1, Gm28043, Sec16a, Xylt1, Efnb2, Sin3a, Emg1, Sft2d2, Pigx, Cdt1, Commd2, Nat9, Six5, Nde1, Zfp595, Gtf2h2, Trav15d-2-dv6d-2, Wdr82, Zfp655,
Ticrr, Pea15a, Dhrs7b, Kpna1, Zswim9, Rrp9, Etfb, Borcs5, Psmd9, Arhgef7, Nbeal1, Setd7, Ctsd, Sertad3, Rps28, Atp6v0c, Crlf3, Ino80e, Lars1, Tdrd7, Hyal2, Exog, Iqcb1, Ppp1r35, Trnp1,
Slc35b2, Bcl2, Ptcd3, Ppme1, Elac2, Mrnip, Tapt1, Acvr2a, Hagh, Acbd4, Sltm, Rara, Gls2, Spc24, Purb, Kctd5, Cct8, Oasl1, Cox8a, Ranbp1, Fbxl6, Fip1l1, Nipsnap3b, Patz1, Ahi1,
Qrsl1, Ak9, Srd5a3, Clasp1, Cggbp1, Cacfd1, Ro60, Spcs1, Cd84, Dusp11, Heca, Cpt1a, Ruvbl1, Sec63, Chchd6, Gnpda1, Mycn, Map4, Xtbd1, Hdhd5, Cdk13, G3bp2, Mrto4, Tspan33, Pcbp2,
Stk3, Tram2, Tspo, Aftph, Pgpep1l, Rpa3, Sh3glb2, Ccdc91, Mis12, Vwa8, Josd2, Zc3h11a, Cnppd1, Pcna, Rcor1, Or12j3, Dab2ip, Gm9776, Foxj1, Tnfsf13b, Ogfod1, Polr3h, Tecr, Ncbp3, H2ac6,
Slc35b4, Akr1e1, Cmc4, Pla2g15, Hdlbp, Klhl11, Mad2l2, Fam193b, Clpb, Gclc, Klhl25, Zbtb34, Pigyl, Smad3, Gabarapl2, Zfp747, Kat14, Hrob, F2r, Mctp2, Foxred1, Tnfsf14, Rpl29, Srbd1, Iba57,
Dlgap4, Pdcd7, Rnf227, Gm5113, Eif1ax, Dnajb4, Fibp, Ccnl2, Mmgt1, Hsf2bp, Crebrf, Clptm1, Hdac5, Sharpin, Snrnp25, 1500011B03Rik, Dcaf4, Ric1, Epas1, Msn, Ccr7, Slc39a11, Scnm1, Rxrb, Smarcad1,
Pgd, Iws1, Golga7, Mob3c, Atg4d, Nucb2, Swi5, Fkbp2, Srp19, Ank1, Pdia3, Tnfsf4, Csf1, Jakmip1, Unc93b1, Amacr, Mfhas1, Ocel1, Cipc, U2af1, Sh3bgrl, Kansl3, Cars1, Agrn, Xpo4,
Thap7, Pigf, Marcksl1, Rtl8c, Gm10643, Csnk1a1, Acaa1a, Trmu, Cdk4, Mrpl35, Boc, Hdac7, Mbnl2, Tmed10, Uros, Tmcc3, Fam169b, Amn1, Shq1, Gdi2, Ang, Pank4, Rubcn, Got1, Nsun4,
Barhl1, Ddx23, Ntaq1, Nkrf, Prkci, Rbsn, Emc4, Mrpl39, Dnttip1, Bcl9, Myo1c, Cdc27, Tmem237, Dolk, Amfr, Rpp30, Mbp, Plcb4, Zfp512, Zfp931, Msl3, Cwc27, Zbtb3, Cbr4, Rogdi,
Polr2c, Slc23a2, Mipep, Pcnx3, Creb1, Tmem209, Slc48a1, Erap1, Ech1, Arid5a, Ccnh, Galt, Ran, Trmt5, Mrpl14, Kremen1, Frg2f1, Hsd3b7, Slamf1, Fam171a2, Ccdc71, Tspan2, Traj21, Elovl7, Rbbp7,
Tmem71, Hint2, Chd6, Sumo2, Poldip3, Inhca, Tbp, Uba3, Btg1, Zmpste24, Usp9x, Cmip, Ccnyl1, Zfp709, Flvcr1, Sec61g, Eif4b, Coro1c, Bcl3, Arl4a, Atp2b4, Spag9, Brd8, Pigw, Pttg1,
Seh1l, Smc2, Eaf2, Mpc2, Olfml3, Psme2, Eif4e2, Polk, Tbc1d8b, Cnnm4, Atp23, St3gal6, Tprkb, Dgcr2, Sft2d1, Galns, Bcor, Dcaf6, Rps6, Plekhg5, Irak1, Pgs1, Ddx43, Cxcr6, Rpl23a,
Cd2ap, Wdr48, Acat2, Tgds, D8Ertd738e, Diaph2, Itpa, Spef1, Dmxl1, Ppp2r1a, Paip1, Zhx1, Top3a, Gm26920, Cflar, Cdk5rap1, Ramacl, Mrm2, Cmss1, Ldha, Hnrnpa3, Slc36a1, Pde8a, Cad, Tnip3,
Rcor2, Pdlim7, Wdr5, Rpl19, Sephs1, Arhgef9, Fgf9, Pagr1b, Lrrc51, Spidr, Tomm34, Rps27l, Tmem248, Asph, Mreg, Cog3, Il12b, Ntn1, Elp5, Pals1, Tbc1d15, Megf8, Rhoa, Sox12, Puf60,
Ddx25, Rplp1, Pyroxd1, Tsen54, Dst, Arpc5l, Fam241b, Zfp61, Rsrc2, Zkscan1, Mst1, Nfkbia, Xxylt1, Ap1g2, Npc2, Tars3, Sh3bgrl2, Ube2v2, Cnot9, Eml3, Zfp7, Noc2l, Sco1, Atg4a, Dipk2a,
Agtrap, Brme1, Dapk3, Kdm5b, Arl8b, Mtmr10, Htatip2, Strn4, Gon4l, Serinc4, Kiaa0895, Cd8b1, Ndfip1, Usp30, Ing5, Abcg1, Pex7, Eif4enif1, Itsn1, Lztr1, Gramd1a, Gpr68, Ing4, Ppa1, Insig1,
Bptf, Pomk, Exosc9, Jpt2, AW554918, Tespa1, Dgke, Arx, Tmem50a, Hspa9, Timm44, Nup37, Lif, Mks1, Rsph3a, Isg20l2, Zfp386, Nectin2, Tut7, Cpeb2, Rpl5, Abcg3, Fth1, Rnf113a2, Myo5a,
Relb, Rab5if, Dusp12, Mutyh, Gstt2, Arhgdib, Hirip3, Ppp1r11, Atosb, Snx21, Bcl6, Rfc3, Dot1l, Rhbdd3, Adamtsl5, Usp34, Rpl15, Stub1, Ccnb1, Bmp2k, Ppp3cc, Mmp9, Mapk9, Nkiras2, Pin1,
Ssr4, Lactb, Zfp758, Cpsf1, Rps6kb1, Dhrs7, Apeh, St13, Tcp1, Upf2, Mindy3, Nedd1, Rab11fip2, Myo1d, Atm, Tfrc, Mef2d, Brap, Atosa, Acvr1b, Emc10, Dlx1, Skil, Tgfbr2, Cenpf,
Cnot8, Bcl2l15, Ier2, Sfr1, Dera, Samd3, Mga, Tmem128, Cdk17, Krt222, Rapgefl1, Cdkn3, Nob1, Gtf2e2, Mast4, Ptk2b, Rev1, Pex19, Afg2a, Plgrkt, Gdpgp1, Pfkfb2, Tle5, Psmc6, Ppp4r3a,
Malsu1, Zfp369, Pate2, Chkb, Ttf2, Ctdnep1, Exosc4, Hspa13, Gmps, Axin2, Traj40, Zfp541, Zmiz2, Cd80, Peak1, Rae1, Daam1, C2, Ankra2, Airim, Pvr, Rab18, Mrpl48, Gtf3c3, Tpd52,
Atn1, Hfe, Spns1, Phykpl, Errfi1, Neu1, Pou2f1, Sf3b6, Coq10b, Itfg1, Abcf2, Rnf157, Tmem67, Ldlrap1, Pebp1, Slc19a1, Exo5, Izumo1, Elf2, Fbxo2, Pkn1, Cdc42bpg, Ofd1, Nt5e, Cdyl2,
Slc12a6, Mapre2, Trim32, Rbm26, Slc39a7, Tcf12, Epha2, Cwc25, Smpdl3b, Gramd4, Hibch, Spink10, Ikbke, Mtfp1, Lman1l, Atp5po, Syn1, Lrrcc1, Etv1, Prkag1, Agpat3, Tssk6, Rnpepl1, Ssbp3, Lman2,
E2f4, Manea, Cd86, Sh2b1, Adrm1, Sugct, Dusp7, Hycc1, Trim25, Usp54, Cndp2, Tpt1, Cars2, Tesk2, Msl1, Syp, Spdl1, Grcc10, Hnrnph3, Eif3f, Psmd12, Teddm2, Tab2, Ssbp1, Eme1,
Slc35e3, Fam227a, Ubl4a, Gm43552, Stxbp2, Hook3, Fry, Fdps, Letm2, Gyg1, Zfp229, Socs2, Pex13, Hcfc2, Ptbp2, Kiaa0100, Rnf121, Dffb, Srp14, Ap1ar, Igsf8, Lpgat1, Rpl24, Mettl5, Mrpl37,
Dcaf15, Ttc8, Tuft1, Idh2, Khdrbs1, Aip, Aldh6a1, Srr, Srgap1, Gatad1, Mfge8, Arl5b, Senp6, Ncapg, Hbs1l, Tedc2, Slain1, Pygl, Ndufb3, Sufu, Thrb, Timm10b, Ap3d1, Gstm4, Dpf2,
Pak2, Ell2, Tyw3, Sall2, Zscan25, Sec24b, Snrpb2, Ammecr1, Fam174a, Fzd4, Mars2, Cep170b, Cblc, Donson, Ipo13, Mzt1, Aifm1, Urb1, Pmf1, Wdr13, Acap1, Hmgn1, St8sia1, F8, Phf23,
Cox6b1, Faf2, Epb41l4b, Sdad1, Brd9, Cxcl10, Ints14, Slc29a1, Zbtb9, Mtr, Dap3, Cbr3, Atp5f1b, Pidd1, Armc2, Grk4, Preb, Soat2, Psmb8, Azi2, Add3, Exoc6b, AA474408, Zfp326, Cdk9,
Mboat7, Lats2, Lmo4, Nin, Acer3, Rps17, Lsm2, Rp9, Nomo1, Vps4a, Rhof, Elp1, Cops9, Zfp667, Celf1, Pdhb, Npm3, Ppp1r10, Rffl, Rnf32, Prrg4, Scarb2, Sdcbp2, Arpp21, Fasl,
Cd5, Nae1, Rab39a, Gm27029, Gsta4, Sipa1l1, Brms1, B2m, Hemk2, Brd7, Zfp746, Natd1, Mfsd8, Bola1, Ttc3, Riox1, Dram2, Slc30a4, Lrrc3c, Sertad2, Ddo, Cstf2, Garin3, Rtcb, Rab5c,
Hgs, Akap13, Tet3, Mcub, Iqck, Xk, Rprd1b, Prpf38a, Atf7ip, Rgs9, Trav6d-4, Nfkbiz, Sowahc, Nt5dc3, Fbxo8, Psmc2, Mrps11, Brf1, Rps10, Aplp1, Lyrm2, Selenoi, Ewsr1, Trim39, Dennd1c,
Sesn3, Tra2b, Dnajc11, Agbl5, Card11, Ndufs4, Clock, St8sia4, Hinfp, Ptdss1, Lrfn4, Eipr1, Bpgm, Eef1d, Nelfe, Parp8, Zfp182, Plekhg2, Lima1, Ddx11, Samd1, Mmd, Trappc2l, H2-K1, Phf8,
Txnrd1, Hccs, Fbxo31, Asah1, Etnk1, Ap3s2, Sh3bp5l, Noc3l, Crem, Kit, Phpt1, Bmal1, Tmed2, Pex1, Trbv13-2, Taf12, Zfc3h1, Hectd1, Sh3rf1, Fhl4, Itprid2, Septin6, Bri3bp, Prpf31, E2f3,
Tnfrsf1b, Ufd1, Ttc39d, Prpsap2, Fam114a2, Myb, Ctnnbip1, Fbxl4, Slc25a11, Tcerg1, Adat3, Arhgef40, Abca2, Tmem263, Hibadh, Nfkbil1, Klra5, Ankrd6, Fzd3, Myrf, Mrps10, Myl6b, Zfp574, Arl13b, Leng8,
Naga, Ube4b, Unc45a, Foxn2, Zswim8, Ube2a, Mpz, Pptc7, Pofut2, Pskh1, Serpinb6a, 2510039O18Rik, Khdc1c, Ppif, Ddx19b, Serpinb9, Anks1, Tnpo1, Dennd4c, Meis3, Ubald1, Fn3k, Aebp2, Ears2, Lbp,
Mark3, Rdh13, Kdm4c, Suclg2, Cdk5rap2, Zfp1006, H2-Ab1, Arhgap29, Ip6k1, Tent5b, Commd7, Nyap1, Rep15, Mrps27, Atp6ap1, Plekha5, Dennd6a, Gabpb1, Acad9, Ppip5k1, Wdr55, Pld3, Alkbh5, Eif4g3, Tbl3,
Glrx5, Stk10, Tpp1, Sla2, Morn3, Sar1b, Sez6, Zfp300, Mtor, Itpka, Cmtr2, Celsr1, Trmt61a, Atp13a3, Tbc1d1, Nif3l1, Rps25, Ylpm1, Eif2ak1, Rcsd1, Numb, St3gal4, Vamp4, Rab29, Tmt1a,
Bcl10, Wdr25, Ext2, Smad1, Gimap8, Gm14325, Cibar1, Emd, Il2ra, Cnih4, Il18r1, Klhl22, Efcab11, Mideas, Mta3, Mlh3, Commd10, Scaf8, Rpsa, Susd6, Zfp617, Tango6, Flot1, Fanca, Mapk8ip3,
Abca7, Vps33a, Trip11, Kdm1a, Il1rl2, Psmd6, Slc25a45, Tmx3, Sec62, Camk2n2, Dnph1, Bod1l, Ap1s1, Ankrd22, Ubxn2b, Sp8, Med13, Lpcat4, Ptger4, Narf, Slc10a7, Nop14, Cirbp, Nek4, Pcdh7,
Tkt, Tnnt1, 1810010H24Rik, Trp53rkb, Nr3c2, Csnk2b, Trak2, Prnp, Spcs3, Glipr2, Arf5, Dmpk, Psmd2, Dicer1, Prn, Pfkl, Sppl3, Serp2, Cbx6, Smurf2, Snx20, Atp13a2, Adi1, Ift57, Marveld1,
Myl12b, Acp2, Gale, Foxo3, Zfp36l1, Cabp1, Echdc3, Actl6b, Mif4gd, Prep, Fdx2, Polr1f, Farp2, Pard3, Slc20a1, Qng1, C2cd5, Loxl3, Rrp1, Borcs8, Rb1, Psmd7, Glud1, Tsc22d1, Ubald2,
Fxyd5, Wdr4, Dhfr, Snapin, Dse, Vma12, Prps1l3, Ppp2ca, Kctd13, Nudt8, Cct5, Slc25a44, Tmem127, Igbp1, Mknk1, Cnot10, Smim15, Maml1, Klhl8, Lig4, Bltp1, Gm29394, Ttll1, Eif2ak4, Pomgnt1,
Scd2, Tm2d1, Sag, Btf3l4, Adam11, Ptpn3, Atp2a3, Gm10392, Selplg, Spata32, Mfsd11, Tufm, Top2b, Rnf7, Mybbp1a, Supt5, Cacybp, Tspan13, Mtres1, Las1l, Gdap2, Creld2, Khdc4, Stambpl1, Nipal3,
Arhgap45, Rft1, Meis1, Sel1l, Gtse1, Cenpa, Pigs, Spart, Map1lc3a, Krtcap2, Ankrd17, Zfp770, Mief2, Tradd, Dnaaf5, Tmem9b, Ifi208, Spata1, Prdx4, Slc9a1, Drosha, Castor2, Gm20517, Net1, Stat3,
Pan2, U2surp, Apobec1, Lrrc14, Xlr4b, Cklf, Podnl1, Dpm1, Osgin2, Bcl2l14, Galnt2, 1810062G17Rik, Tmem44, C1d, Zfp715, Slc25a3, Bcap31, Adgrf2, Urod, Amz2, Nfxl1, Pou6f1, Ltn1, Atp5mg, Baz2b,
Lsm1, Ddc, Gdpd1, Dram1, Tbc1d2, Zdhhc13, Ppp3ca, Ms4a6b, Thop1, Plxnd1, Slc60a2b, Mical2, Srsf1, Zfp777, Stradb, Polr2m, Cpeb3, Thada, Opa3, Ryr2, Igsf3, Abhd4, Becn1, Mafa, Arf2,
Yars1, Pspc1, Asap1, Pask, H2ac21, Hyal3, Atrip, Rab11a, Naa50, Rnf111, Pelp1, Zfp846, Uhrf2, Eif3m, Slc17a9, BC049762, Tarbp2, Uxt, Son, Sardh, Nup205, Slc12a5, Mtif2, Lbhd1, Gm42688,
Nmnat1, Prmt9, Gbp4, Kazald1, Cep44, Ptpn12, Sap30, Gm10718, Spata2, Vps18, Fuca2, Fkbp5, Kxd1, Slc25a16, Gnb2, D930048N14Rik, Serbp1, Fkbp3, Atg10, Phospho2, Spock2, Impdh2, Jagn1, Vangl2, Chmp2b,
Scn2b, Arid4b, Mau2, Atp1a1, Ccdc88a, Fech, Idh3b, Smox, Dhx30, Nek7, Sgcb, Ppil2, Yipf6, Ptpn4, Dnajc25, Ciart, Pih1d1, Usp14, Cdkn1c, Ocrl, Rps6ka5, Nsrp1, Opa1, Il17rd, Ccnl1,
Pemt, Cenpx, Abcf1, Wdsub1, Lpxn, Abhd2, Ctns, Phospho1, Gtpbp2, Fam76a, Phkb, Mturn, H2ax, Grwd1, Timm17b, N4bp3, Smim10l1, Dlg1, Thrap3, Cant1, Capns1, Nucks1, Acads, Rchy1, Sec61a2,
Npat, Galnt12, Tmem138, Fam3a, Mtmr14, Ampd2, Senp8, Ddr1, Rer1, Klf16, Vps37b, Ninl, Lsm11, Chordc1, Trappc5, Ctxn2, Nadsyn1, Cd55, Necap1, Catsperd, Zpr1, Scaf1, Slc25a28, Lrrc24, Fam124a,
Nup85, Fbl, Gm10549, Rgs2, Kif16b, Isca1, Pgam1, Pom121, Uap1, Cchcr1, Phf14, Galnt4, Drc12, Marchf3, Pip4k2b, Rnf24, Bnip3l, Pak1, Flad1, Slc35e4, Tcirg1, Mcl1, Mrps18a, Nsmce4a, Ift56,
Esrra, Zfand6, Bnip3, Uvrag, Ptbp1, Ccdc88c, Haus6, Zfp157, Dusp4, Ttbk2, Furin, Otud7b, Ppt1, Kansl2, Zfp128, Zc3h8, Dpy19l1, Hif1a, Tmbim6, Itpr3, Commd9, Icos, Cdca3, Als2, Zfp696,
Lin37, Glt28d2, Pdp2, Lin54, Ust, Cnot3, Bcl2a1d, Bspry, Ppp1r14b, Bin3, Cby1, Zfp629, Pola2, Pygo2, Dpagt1, Atf3, Luc7l, Smarcc2, Sptssa, Mcm9, Prc1, Wbp2, Wnt11, Cyb561a3, Mtco1,
Ptcd2, Megf9, Yif1a, Fahd2a, Mif, Fbxo28, Kctd11, Polr3d, Fam221b, Bag1, Herpud1, Man1a, Zswim7, Rplp0, Prdm4, Arhgap20, Zpbp2, Ddx39b, Zdhhc21, Macir, Ift172, Cyfip2, Trim35, Polr2k, Sdcbp,
Prkcsh, Tgfb3, Slc52a3, Plagl2, Lrp12, Trmt112, Zcwpw1, Mettl21a, Pafah2, Actn4, Traf1, Polr3f, Ndufa1, Sptan1, Pld1, Klhl9, Rpl14, Srm, Zfp995, Ubfd1, Pcdh1, Cstf2t, Smap2, Fam3c, Fam149b,
Repin1, Egln1, Usp2, Mfsd1, Larp4, Oga, Pax5, Gcfc2, Dstn, Smc1a, C2cd4b, Scrt1, Rnf10, Mrpl34, Ndufs2, Stard9, Hace1, Galnt11, Ube2s, Prorsd1, Rnf146, Aire, Eef1akmt4, Rasl11b, Bak1,
Nol4l, Spats1, Metap1d, Cabcoco1, Atpaf1, Utp11, Pde4d, Gphr, Efl1, Arih2, Alg12, Arhgef2, Med4, Rnf145, Gbp7, Rpusd4, Nsfl1c, Eif4g2, Golga1, Nlgn2, Hdac8, A430033K04Rik, Ube2g2, Marchf8, Zfp518a,
Lamp1, Spag6, Dnajb12, Rpap1, Cs, Ildr1, Maml3, Srebf2, Dctn1, Trgv3, Tgif1, Faf1, Slx1b, Ercc1, Lrriq3, Fbxl19, Zfp579, Pomp, Paip2b, Slc25a40, Kcnn4, E2f1, Zfp638, Vamp3, Trbv3,
Dcaf17, Cpm, Nopchap1, Med29, Eif2d, Ttc7b, Isg15, Psen2, Arsb, Rdh10, Dnaja4, Mcts1, A330017A19Rik, Fbxo43, Cacna2d2, Zfp644, Ss18l1, Ube2k, Cep72, Rab33b, Swt1, Zfp87, Lsg1, Ap3b1, Mfng,
Npas2, Thap11, Cr1l, Txnrd2, Snapc4, Cdv3, Pik3cb, Abl2, Kdm5d, Ndufaf4, Blm, Mfap3, Orc5, Fto, Ell3, Zbtb21, Cln3, Nme4, Ubr7, Sec23ip, Abhd6, Tmem259, Arl6ip6, Rapgef6, Rassf5,
Madd, Proser3, Crkl, Rhot1, Bfar, Polr1e, Erich1, Emc8, Ggt1, Nsun3, Eif5b, Stx11, Cst7, Gorasp2, Dyrk2, Ik, Lsm6, Kif18b, Ubac1, Ralgapb, Dgat1, Zranb2, Mypop, Rrp12, Zcchc2,
Atf4, Gsap, Clspn, Slc39a3, Otub1, Impa1, Themis, Nrg4, Hexb, Itga9, Ap2m1, Lrp5, Phka2, Nup153, Ankrd24, Fbxl17, Nup35, Snrnp35, Ctdp1, Klhdc8b, Scap, Msrb1, Pabpc4, Tceal9, Guk1,
Cep78, Zfp740, Psmd4, Serf1, Swap70, Ubn2, Mindy1, Rab14, Zmym2, Jade1, 4933430I17Rik, Bend6, Top1mt, Slc35a5, Tnfrsf1a, Rwdd4a, Plod1, Stk16, Pi4ka, Tmem19, Drd1, Pkd1, Tmem192, Map3k3, Vps39,
Apool, Cfl2, Stx5a, Ankrd13a, Rpl7, Rfwd3, Ppfibp1, Ncoa2, Sh2b3, Hlf, Zdhhc23, Poglut2, Aamp, Nt5dc1, H2ac15, Arhgdia, Cdc23, Timm21, Nup210, Sp100, H1f2, Xpo5, Slc25a30, Nipa2, Mob3a,
Dusp6, Rnf20, Dcp2, Apip, Tcea1, Dync1h1, Stk38l, Ubc, Eif2b3, Samtor, Sp4, Grhpr, Gm21985, Mnt, Snx32, Alg14, Alg8, Cdc42ep2, Hivep1, Plekhf2, Nprl2, Cep19, Znhit3, Gfus, Ska3,
Rtn4, Cript, Acsf3, Wdr73, Cd226, Tpcn1, Rabac1, Samd10, Ptpn2, Tmem245, Mapkbp1, Gcat, Mrpl51, Crtc1, Gm10382, Ldah, Kpna3, Nln, Ggnbp1, Cpne1, Pum1, Pik3ca, Gm2a, Ica1, Calr3,
Agfg2, St3gal2, Aplf, Ilk, Ly6g5b, Ankrd28, Cd37, Skp2, Zfp738, Ate1, Armc8, Galnt1, Ndufs3, Prkch, Bag3, Foxp4, Fbxw11, Paics, Sash3, Ccdc93, Kdm7a, Mob2, Churc1, Rabepk, H1f3,
Sanbr, Foxd2, Hdgfl3, Cdk6, Retreg3, Cuedc2, Ctnna3, Zfp952, Gins3, Srpk2, Atad2b, Myo10, Urb2, Nol10, Dpp3, Mapkap1, Ypel4, Lgi4, Ift25, Srd5a1, Rcc1l, Ralb, Tubg2, Tbc1d12, Rps15a
